SUMOylation as a mechanism to modulate CtBP-dependent gene responses
Homo sapiens, Enrichr library BioPlanet 2019

Set type: genes taking part in a curated pathway
Resource: https://tripod.nih.gov/bioplanet/

Genes (11):
- UBE2I (ubiquitin conjugating enzyme E2 I)
- ZEB1 (zinc finger E-box binding homeobox 1)
- SUMO1 (small ubiquitin like modifier 1)
- UBA2 (ubiquitin like modifier activating enzyme 2)
- SAE1 (SUMO1 activating enzyme subunit 1)
- NOS1 (nitric oxide synthase 1)
- UBE2A (ubiquitin conjugating enzyme E2 A)
- CDH1 (cadherin 1)
- UBA1 (ubiquitin like modifier activating enzyme 1)
- CTBP1 (C-terminal binding protein 1)
- UBE3A (ubiquitin protein ligase E3A)
